Organism: Homo sapiens
Source: Enrichr library PFOCR Pathways 2023
Set type: genes read from a pathway figure of a published paper
Resource: https://pfocr.wikipathways.org/

Genes (13):
- VEGFA (vascular endothelial growth factor A)
- COL4A1 (collagen type IV alpha 1 chain)
- LAMA2 (laminin subunit alpha 2)
- LAMA4 (laminin subunit alpha 4)
- FLT1 (fms related receptor tyrosine kinase 1)
- COL4A5 (collagen type IV alpha 5 chain)
- MMP14 (matrix metallopeptidase 14)
- NOTCH1 (notch receptor 1)
- COL4A2 (collagen type IV alpha 2 chain)
- LAMB2 (laminin subunit beta 2)
- LAMC3 (laminin subunit gamma 3)
- KDR (kinase insert domain receptor)
- LAMA5 (laminin subunit alpha 5)

Gene set: PMC6854620 F7
Study: PMC6854620
